# P0 spindle absent early emb

Organism: Caenorhabditis elegans
Source: WormBase phenotype annotations

No mitotic spindle is seen in P0.

Genes whose perturbation gives this phenotype (4):
- spd-5 (Spindle-defective protein 5): (RNAi) WBPaper00005599
- vrk-1 (Serine/threonine-protein kinase VRK1): (RNAi) WBPaper00005599
- spd-2 (Spindle-defective protein 2): (RNAi) WBPaper00005599
- tbg-1 (Tubulin gamma chain): (RNAi) WBPaper00005599

Identifier: WBPhenotype:0001104
Parent terms: is a spindle absent early emb
